Transcription factor: SNAI3 (snail family transcriptional repressor 3)
Species: Homo sapiens
Database: ChEA3 tissue library, heart
Content: genes co-expressed with the factor in samples of this tissue

Co-expressed genes (300):
RCC1L, ZNHIT2, IMP3, VPS51, CTNNBIP1, PELI3, MAPK8IP1, RITA1, ZNF710, ORAI3, DOC2GP, PICK1, ZNF629, ZNF174, WDR81, KCNJ12, ZSWIM9, VWA7, POMT1, DEXI, CROCCP2, SLC25A34, KRT8P12, E4F1, ZNF205,
MTA1, ZBED1, STUB1, JAG2, BAHD1, ST6GALNAC6, CCNQ, ARMC5, OPLAH, MROH1, ZBTB45, STN1, CFAP410, MRPS2, DDN, C6orf47, SSPOP, ZNF316, GPR162, RPTOR, MAPKBP1, CHMP6, ASMTL, RPS2P32, OGFOD2,
GFER, BCR, FGF11, DHRS4, DIPK1B, CPT2, RNF166, L3MBTL2, SLC9A3, RHOBTB2, PRRT3, GRHPR, NUMA1, FAM53C, KIF9, ARL2BP, LSM1, ACAA1, ALKBH6, PHKG2, RP11-12A20.6, CCDC28B, HGS, FNDC10, PLEKHM2,
EEF1D, RBFA, STEAP3, NOP14, METTL17, RASA4CP, SMIM10L2B, NUTM2D, NDRG2, TRIM39, SLC22A31, RIOX1, ZNF71, RELT, FOXK2, RNF126, CACFD1, NEURL4, ATP6V0E2, NUDT14, SMIM10L2A, ZSWIM8, SLC22A20P, USP10, GOLGA8H,
SERGEF, SLX1B, INCA1, HEATR3, TMEM102, CLCN6, LRRC37A7P, EMC9, LZTS2, RP3-461F17.3, AARSD1, CSPG4, ING5, ZNF341, RP11-822E23.6, ERVMER34-1, ZFAT, THTPA, DFFB, DUS2, DAGLA, SIX5, ZC3HC1, CEP131, MAN2A2,
MPI, IFT70A, COQ9, FAM220A, KTI12, MYG1, MLYCD, MED11, SHQ1, VPS52, SLC25A1P5, GLUD1, SUN2, POM121L9P, SELENON, MLEC, NAPRT, EEF2KMT, ADRM1, LMOD1, TGFBR3L, MAFA, RASA4B, VN1R2, CRAT,
ATG101, RP11-307N16.6, ARIH2, NUTM2A, LAP3, GPS2, RP5-1187M17.10, CAPN3, SLC25A51, RP11-549A6.1, ABHD11, ACTG1P10, MAP2K1, NAA60, XYLT2, JAKMIP3, NARS2, IDI2, TTC36, DENND2B, MGAT2, IRF2BP1, PCBP4, POLDIP2, CENPBD1P,
UBOX5, SLC38A3, LY6K, CCDC32, MTLN, TBC1D26, GALNT11, GFOD3P, RP11-561C5.4, PPP3CC, ENPP7P1, GRIP2, MED18, AK1, WDTC1, JRK, JMJD8, SH3TC1, ABHD16A, PSMB3, MYLK4, GPR132, ASCL5, AKT1, ZFTA,
MT1X, TUBA3C, BCRP2, GBGT1, OVCA2, EXOSC4, PDPK1, NEIL1, PRR34, EEF2K, ZNF57, GOLGA2P10, EOLA2, GCSHP5, PHB1, BEND3P3, ZNRF2P1, RP11-485B17.10, ELOA, TCP10L, SYNE4, KLC2, ZFP41, HMCN2, FAM178B,
EOLA1, IMPDH1P6, NRN1L, RAB1B, TEKT4, ALKBH5, PINK1, TRIM7, RP11-274B21.3, MBLAC1, AC010980.2, AC093724.2, SLX4, CYSRT1, CRAMP1, AC097374.2, AKTIP, PPP2R5B, BANP, MRPL36, CADM3, FAM184B, TMEM191B, MRPS9, SLC30A5,
KDM8, ACSM5, PLA2G4F, OS9, NINJ2, POLR1H, RAI2, NUDT7, KIAA1614, AC145212.1, CCDC86, FLRT1, FAM182B, COQ10A, TRIOBP, FBXO31, CLPB, HPD, RP13-512J5.1, PDXDC1, AP4B1, FAM151A, LRRC74BNL, ITIH4, ZNF843,
RBM19, PDPK2P, PPP1R16A, FRMPD3, SLC25A18, HLA-K, GPR61, EBPL, CRADD, SPAAR, KCNJ4, MED27, NUBP2, SLX1A, ENHO, ZC3H10, GRTP1, AGAP4, TIRAP, CBR3, PVRIG, NOL12, RNF32, BEND3P1, ILK
